Organism: Xenopus laevis
Source: Gene Ontology annotations
Aspect: biological process
Evidence codes: IEA electronic annotation; ISS sequence or structural similarity

Genes annotated directly (2):
- mgarp.L (mitochondria localized glutamic acid rich protein L homeolog): acts upstream of or within, IEA
- spast.S (spastin S homeolog): acts upstream of or within, ISS

GO term: anterograde axonal transport
The directed movement of organelles or molecules along microtubules from the cell body toward the cell periphery in nerve cell axons.
Identifier: GO:0008089
Synonyms: anterograde axon cargo transport
Parent terms: is a axonal transport
